Organism: Homo sapiens
Source: miEAA, NPInter mature

microRNAs (281):
hsa-miR-101-3p, hsa-miR-103a-2-5p, hsa-miR-107, hsa-miR-1208, hsa-miR-1224-3p, hsa-miR-1229-3p, hsa-miR-1237-3p, hsa-miR-1244, hsa-miR-1248, hsa-miR-1251-5p, hsa-miR-1252-5p, hsa-miR-1260a, hsa-miR-1265, hsa-miR-1271-3p, hsa-miR-1279, hsa-miR-1284, hsa-miR-1289, hsa-miR-129-2-3p, hsa-miR-1290, hsa-miR-1297, hsa-miR-1298-5p, hsa-miR-1301-3p, hsa-miR-130a-3p, hsa-miR-130b-3p, hsa-miR-132-3p,
hsa-miR-1323, hsa-miR-134-5p, hsa-miR-136-3p, hsa-miR-137-3p, hsa-miR-138-1-3p, hsa-miR-138-2-3p, hsa-miR-140-3p, hsa-miR-141-3p, hsa-miR-142-3p, hsa-miR-143-3p, hsa-miR-144-3p, hsa-miR-145-3p, hsa-miR-148a-3p, hsa-miR-148b-3p, hsa-miR-150-3p, hsa-miR-152-3p, hsa-miR-154-3p, hsa-miR-15a-3p, hsa-miR-15b-3p, hsa-miR-16-1-3p, hsa-miR-16-2-3p, hsa-miR-181a-2-3p, hsa-miR-181a-3p, hsa-miR-181b-5p, hsa-miR-181c-3p,
hsa-miR-181d-5p, hsa-miR-182-3p, hsa-miR-1825, hsa-miR-186-3p, hsa-miR-187-3p, hsa-miR-188-3p, hsa-miR-18b-3p, hsa-miR-1910-5p, hsa-miR-1912-3p, hsa-miR-192-3p, hsa-miR-195-3p, hsa-miR-196b-3p, hsa-miR-199a-3p, hsa-miR-199b-3p, hsa-miR-19b-1-5p, hsa-miR-200a-3p, hsa-miR-200b-3p, hsa-miR-200c-3p, hsa-miR-203a-3p, hsa-miR-205-3p, hsa-miR-2053, hsa-miR-20a-3p, hsa-miR-21-3p, hsa-miR-2115-3p, hsa-miR-2117,
hsa-miR-212-3p, hsa-miR-212-5p, hsa-miR-216b-5p, hsa-miR-217-5p, hsa-miR-218-1-3p, hsa-miR-22-3p, hsa-miR-222-3p, hsa-miR-26a-2-3p, hsa-miR-26b-3p, hsa-miR-27a-3p, hsa-miR-28-3p, hsa-miR-298, hsa-miR-299-3p, hsa-miR-29a-3p, hsa-miR-29a-5p, hsa-miR-29b-2-5p, hsa-miR-29c-3p, hsa-miR-300, hsa-miR-301a-3p, hsa-miR-301b-3p, hsa-miR-302b-3p, hsa-miR-30a-3p, hsa-miR-30b-3p, hsa-miR-30c-1-3p, hsa-miR-30c-2-3p,
hsa-miR-30d-3p, hsa-miR-30e-3p, hsa-miR-3116, hsa-miR-3118, hsa-miR-3120-3p, hsa-miR-3121-3p, hsa-miR-3125, hsa-miR-3127-5p, hsa-miR-3129-5p, hsa-miR-3130-3p, hsa-miR-3133, hsa-miR-3136-5p, hsa-miR-3139, hsa-miR-3144-3p, hsa-miR-3148, hsa-miR-3150a-3p, hsa-miR-3155a, hsa-miR-3161, hsa-miR-3163, hsa-miR-3167, hsa-miR-3168, hsa-miR-3171, hsa-miR-3182, hsa-miR-3188, hsa-miR-3192-5p,
hsa-miR-3198, hsa-miR-3202, hsa-miR-320a-3p, hsa-miR-320b, hsa-miR-320c, hsa-miR-320d, hsa-miR-320e, hsa-miR-323a-3p, hsa-miR-323b-3p, hsa-miR-326, hsa-miR-330-3p, hsa-miR-337-3p, hsa-miR-338-3p, hsa-miR-33a-3p, hsa-miR-33b-3p, hsa-miR-340-3p, hsa-miR-340-5p, hsa-miR-34a-3p, hsa-miR-34c-5p, hsa-miR-3529-5p, hsa-miR-361-3p, hsa-miR-3666, hsa-miR-370-3p, hsa-miR-375-3p, hsa-miR-377-3p,
hsa-miR-379-3p, hsa-miR-381-3p, hsa-miR-382-3p, hsa-miR-382-5p, hsa-miR-410-3p, hsa-miR-412-3p, hsa-miR-423-3p, hsa-miR-424-3p, hsa-miR-4251, hsa-miR-4259, hsa-miR-4261, hsa-miR-4262, hsa-miR-4268, hsa-miR-4272, hsa-miR-4276, hsa-miR-4277, hsa-miR-4279, hsa-miR-4280, hsa-miR-4281, hsa-miR-4282, hsa-miR-4290, hsa-miR-4294, hsa-miR-4295, hsa-miR-4309, hsa-miR-431-3p,
hsa-miR-4311, hsa-miR-4326, hsa-miR-4329, hsa-miR-433-3p, hsa-miR-449a, hsa-miR-449b-3p, hsa-miR-454-3p, hsa-miR-455-3p, hsa-miR-484, hsa-miR-485-3p, hsa-miR-488-3p, hsa-miR-490-3p, hsa-miR-493-5p, hsa-miR-495-3p, hsa-miR-497-3p, hsa-miR-498-5p, hsa-miR-499a-3p, hsa-miR-501-3p, hsa-miR-502-3p, hsa-miR-502-5p, hsa-miR-503-5p, hsa-miR-505-3p, hsa-miR-508-3p, hsa-miR-509-3-5p, hsa-miR-509-3p,
hsa-miR-511-5p, hsa-miR-512-3p, hsa-miR-513b-5p, hsa-miR-515-3p, hsa-miR-517b-3p, hsa-miR-519a-3p, hsa-miR-519b-3p, hsa-miR-519c-3p, hsa-miR-519e-3p, hsa-miR-520d-3p, hsa-miR-520f-3p, hsa-miR-524-3p, hsa-miR-532-3p, hsa-miR-541-3p, hsa-miR-542-3p, hsa-miR-543, hsa-miR-544a, hsa-miR-545-3p, hsa-miR-548a-3p, hsa-miR-548a-5p, hsa-miR-548b-3p, hsa-miR-548c-3p, hsa-miR-548d-3p, hsa-miR-548e-3p, hsa-miR-548f-3p,
hsa-miR-548g-3p, hsa-miR-548h-5p, hsa-miR-548i, hsa-miR-548j-5p, hsa-miR-548k, hsa-miR-548l, hsa-miR-548n, hsa-miR-548o-3p, hsa-miR-548p, hsa-miR-548u, hsa-miR-548w, hsa-miR-548x-3p, hsa-miR-549a-3p, hsa-miR-559, hsa-miR-5590-3p, hsa-miR-5688, hsa-miR-569, hsa-miR-573, hsa-miR-575, hsa-miR-576-3p, hsa-miR-578, hsa-miR-579-3p, hsa-miR-582-3p, hsa-miR-587, hsa-miR-589-3p,
hsa-miR-615-3p, hsa-miR-621, hsa-miR-627-5p, hsa-miR-628-3p, hsa-miR-629-3p, hsa-miR-630, hsa-miR-637, hsa-miR-641, hsa-miR-645, hsa-miR-654-3p, hsa-miR-656-3p, hsa-miR-664a-3p, hsa-miR-6835-3p, hsa-miR-6838-5p, hsa-miR-7-1-3p, hsa-miR-7-2-3p, hsa-miR-708-3p, hsa-miR-744-3p, hsa-miR-760, hsa-miR-764, hsa-miR-766-3p, hsa-miR-767-3p, hsa-miR-873-5p, hsa-miR-875-3p, hsa-miR-876-3p,
hsa-miR-876-5p, hsa-miR-890, hsa-miR-892b, hsa-miR-93-3p, hsa-miR-942-5p, hsa-miR-96-5p

microRNA set: PAFAH1B2
